Organism: Homo sapiens
Source: miEAA, NPInter mature

microRNAs (81):
- hsa-miR-144-3p
- hsa-miR-29c-3p
- hsa-miR-3202
- hsa-miR-25-3p
- hsa-miR-223-3p
- hsa-miR-1208
- hsa-miR-19a-3p
- hsa-miR-32-3p
- hsa-miR-335-3p
- hsa-miR-589-3p
- hsa-miR-148a-3p
- hsa-miR-2277-3p
- hsa-miR-34b-3p
- hsa-miR-1302
- hsa-miR-186-3p
- hsa-miR-577
- hsa-miR-379-3p
- hsa-miR-183-3p
- hsa-miR-363-3p
- hsa-miR-92b-3p
- hsa-miR-148b-3p
- hsa-miR-33a-3p
- hsa-miR-612
- hsa-miR-466
- hsa-miR-29a-3p
- hsa-miR-152-3p
- hsa-miR-1272
- hsa-miR-519e-3p
- hsa-miR-4270
- hsa-miR-664a-3p
- hsa-miR-136-3p
- hsa-miR-922
- hsa-miR-369-3p
- hsa-miR-103a-2-5p
- hsa-miR-548x-3p
- hsa-miR-940
- hsa-miR-3125
- hsa-miR-367-3p
- hsa-miR-2113
- hsa-miR-2116-3p
- hsa-miR-374a-3p
- hsa-miR-764
- hsa-miR-1207-3p
- hsa-miR-568
- hsa-miR-3175
- hsa-miR-1909-3p
- hsa-miR-450b-3p
- hsa-miR-488-3p
- hsa-miR-518a-3p
- hsa-miR-527
- hsa-miR-515-3p
- hsa-miR-3164
- hsa-miR-655-3p
- hsa-miR-19b-1-5p
- hsa-miR-499a-3p
- hsa-miR-2117
- hsa-miR-584-5p
- hsa-miR-141-3p
- hsa-miR-22-3p
- hsa-miR-2054
- hsa-miR-4298
- hsa-miR-658
- hsa-miR-143-3p
- hsa-miR-200a-3p
- hsa-miR-93-3p
- hsa-miR-92a-1-5p
- hsa-miR-323b-3p
- hsa-miR-425-3p
- hsa-miR-4307
- hsa-miR-944
- hsa-miR-411-3p
- hsa-miR-1206
- hsa-miR-3163
- hsa-miR-19b-2-5p
- hsa-miR-548b-3p
- hsa-miR-3148
- hsa-miR-4328
- hsa-miR-4325
- hsa-miR-380-3p
- hsa-miR-29b-2-5p
- hsa-miR-1229-3p

microRNA set: C5orf24
